Multiple stress-2 iModulon
Pseudomonas putida KT2440, iModulonDB, dataset precise321

Function: Multiple stress response, PP_3231-89
Category: Stress
Method: independent component analysis of an RNA expression compendium
Expression variance explained: 0.62%

Member genes:
- PP_2745: Universal stress protein family [Signal transduction mechanisms]
- PP_3231: conserved protein of unknown function [Post-translational modification, protein turnover, and chaperones]
- PP_3232: Acetyltransferase, GNAT family [Transcription]
- PP_3234: Heat shock protein, HSP20 family [Post-translational modification, protein turnover, and chaperones]
- PP_3235: conserved protein of unknown function [Function unknown]
- PP_3236: putative Lipoprotein OprI
- PP_3237: Universal stress protein family [Signal transduction mechanisms]
- PP_3238: putative Transcriptional regulator PyrR [Nucleotide transport and metabolism]
- PP_3289: Acetyltransferase, GNAT family [Cell wall/membrane/envelope biogenesis]
